L-fuconate dehydratase activity
Canis lupus familiaris, Gene Ontology annotations

Catalysis of the reaction: L-fuconate = 2-dehydro-3-deoxy-L-fuconate + H2O.

Identifier: GO:0050023
Synonyms: L-fuconate hydratase activity
Parent terms: is a hydro-lyase activity
Aspect: molecular function
Evidence codes: IEA electronic annotation

Genes annotated directly (1):
- ENOSF1 (enolase superfamily member 1): enables, IEA
